Organism: Canis lupus familiaris
Source: Gene Ontology annotations
Aspect: molecular function
Evidence codes: IBA biological aspect of ancestor; IEA electronic annotation

Genes annotated directly (4):
- LOC119876011 (delta(3,5)-Delta(2,4)-dienoyl-CoA isomerase, mitochondrial-like): enables, IEA; IBA
- MAP4K2: enables, IEA; IBA
- MAP4K3: enables, IEA
- MAP4K5: enables, IEA; IBA

GO term: MAP kinase kinase kinase kinase activity
Catalysis of the phosphorylation of serine and threonine residues in a mitogen-activated protein kinase kinase kinase (MAPKKK), resulting in activation of MAPKKK. MAPKKK signaling pathways relay, amplify and integrate signals from the plasma membrane to the nucleus in response to a diverse range of extracellular stimuli.
Identifier: GO:0008349
Synonyms: MAP4K activity; MAPKKKK
Parent terms: is a protein serine/threonine kinase activity
